# PAX7 (paired box 7)

Organism: Homo sapiens
Source: ChEA3 tissue library, ovary
Content: genes co-expressed with the factor in samples of this tissue

Co-expressed genes (300):
OR2A15P, OR2P1P, RP11-326I11.1, C1QTNF8, CCR8, RP11-380I10.3, RP11-407P15.2, CD8A, RP11-144C15.2, TMED1, TGM6, EBF1, SLC6A7, AIM2, IGHVII-62-1, DYNLL1P2, SLED1, CTD-2545M3.6, LCE2D, TRUB2, CYCSP23, OR7E47P, MYH6, ZDHHC16, RP11-599B13.9,
TRIM11, AC007908.1, IGHV4OR15-8, OR1X1P, RP11-157L3.11, HNRNPA1P10, CYCSP26, RFTN2, RP4-551E13.2, SLC6A21P, ABHD17AP3, H3C4, NPAP1P4, IGLV3-13, RP11-812E19.9, RPL7L1P7, FCRL3, CDH20, TNS1, IGHV3OR16-8, XXBAC-BPGBPG34I8.1, WHRN, ZNF461, TTC39B, RD3,
KB-1582A10.1, ERVW-2, LRFN1, ERICH1, RP11-579O24.1, SLC5A10, OTOS, MS4A1, CD19, ACTG1P20, GRK6P1, TDH, AANAT, TRGV1, RPL18AP2, RP11-3K24.1, RP3-358H7.1, MTND5P12, IL12B, RP11-294C11.2, AP001331.1, RP5-1057J7.1, TMEM145, IGLV10-54, RP11-398A8.1,
RP1-139D8.6, LRRTM2, LRRC18, TBX10, PCDHGA3, AC063976.1, EFCC1, IGHVII-30-1, DCLK1, IGHV3OR16-13, GTF2E2, RP3-393P12.1, POU2F2, CIAO3, DEPDC5, TRBV5-4, GCFC2, NUDT8, DCANP1, IL18BP, SKAP1, OR51S1, ANO7L1, ARL4AP2, PPM1F,
RP11-223J15.2, TBX19, RP11-49K24.9, IGHV1OR15-1, RP11-294C11.4, AC006499.6, IGHV1OR15-3, ADAT2, MAFK, PRSS22, GIMAP1-GIMAP5, COG4, CLEC17A, CTD-3148I10.9, FAM153CP, ZNF335, PDE11A, RP5-837I24.5, USE1, GBP5, RP11-119F19.4, THAP12P6, TIMD4, UBTF, SEMA6C,
BRF1, CD40LG, LDLRAP1, SPATA31F3, CBFA2T3, CYGB, PVRIG, TTLL1, SAMD4A, CHAD, CFAP221, GNAO1, IGKV1D-37, RP5-837O21.2, CRADD, NFATC4, NMNAT1P1, GP1BA, CD27, AC096579.13, RP11-340M11.1, RP11-613F22.7, RP3-347M6.3, TRAV38-2DV8, GRIN3B,
IGHV4-31, RPEP2, CENPUP2, AL049829.1, SYNPO2L, NECAP2, GCSHP3, CNIH2, NUTF2P6, RPL18AP3, FDCSP, FAM50B, PDCD7, CTSG, CTB-133G6.1, ZNF805, STARD7, FHOD1, ATP5MC1P5, RP11-15H7.2, ATF2, HLA-G, AKR1B15, RPSAP71, ABC7-42404400C24.1,
TRBV21-1, C22orf39, IGKV1OR2-108, TBATA, MZB1, IGHV3-66, MCPH1, AC079753.4, MN1, ANKRD13D, PRDM12, MTRF1LP1, HNRNPA3P9, RPS11P5, RXFP4, VAV1, OR2A14, RP11-1396O13.1, OR5BH1P, OR51AB1P, CH507-9B2.1, TPSD1, GRAP, ASS1P12, ZBTB14,
PRR29, RP11-157L3.10, INTS6, RP5-1065J22.2, IGKV1D-43, MMP14, ASB17, NCAPD3, RP5-1174J21.2, KPNA3, IGHV4-4, IPPK, PSMG3, PDZD4, TRBC1, IGHV3-63, SASH1, EOLA1, TIFAB, AC007899.3, RPL18AP7, QRSL1P1, ISG20, IMPDH1P10, POLR2F,
GABRB2, RASSF7, NFKB2, PRICKLE3, C19orf84, AC011816.1, PSAT1P2, CD72, TMEM116, CTC-281F24.3, CD48, CHMP1B, AC131097.4, RP11-240G22.1, IGHV3-41, RP11-147I3.1, HEMGN, FO538757.1, KCNMB1, RIOX1, CTD-2583A14.10, AC129778.2, RP11-544A12.5, MCM3AP, SCN5A,
IL9R, TRAV17, TNRC18P1, MTMR3, TENT5C, KCTD6, FCGR2A, RASSF1, HNRNPA1P70, ZNF236, RIPK3, PDCL3P6, RP11-59H7.1, BTF3P5, PALD1, AC092664.1, GNA12, RP11-497H16.8, RPL21P3, IGHV3-23, TMEM176B, IGKV1-39, CARD11, SORCS2, RCSD1,
BEST1, IGHV1-2, AC063976.7, TNFSF12, RP11-1094M14.8, TRPC3, SH3GL1P3, NSRP1, LRP5, ICAM2, IGHG3, GCC2, RP11-1085N6.1, EHMT2, FBRS, RP4-778K6.1, SNURF, ACAP1, LYPLA1P2, CCNJP2, RP11-231C14.4, CDK5, MCOLN1, CIITA, RP11-974F13.5
